GO0042582 azurophil granule
Homo sapiens, miEAA, miRWalk GO mature

microRNAs (15):
hsa-miR-25-3p hsa-miR-155-5p hsa-miR-92a-3p hsa-let-7b-5p hsa-miR-320a-3p hsa-miR-324-3p hsa-miR-335-5p hsa-miR-484 hsa-miR-122-5p hsa-miR-34a-5p hsa-miR-1301-3p hsa-miR-98-5p hsa-miR-375-3p hsa-miR-7-5p hsa-miR-124-3p
